Organism: Bos taurus
Source: Gene Ontology annotations
Aspect: biological process
Evidence codes: ISS sequence or structural similarity

Genes annotated directly (1):
- NRROS (negative regulator of reactive oxygen species): involved in, ISS

GO term: microglia development
The process aimed at the progression of a microglial cell over time, from initial commitment of the cell to a specific fate, to the fully functional differentiated cell.
Identifier: GO:0014005
Synonyms: microglial cell development
Parent terms: is a glial cell development; is a myeloid cell development; part of microglia differentiation
